Organism: Homo sapiens
Source: TFLink, small- and large-scale evidence

Targets (172):
PSMD11, INSR, PIP4P2, SPOCD1, PTPN2, CRYM, CEP164, GSTO1, MAP3K7CL, UBR5, SNX12, RBPMS, RABGAP1L, GNG4, METAP1, GSTA4, BTBD1, CHURC1, POLI, ACBD6, ZNF536, COPA, DNAJC13, SDCBP, LIPM,
ULK2, GUCY2C, PTPRK, ADIPOR1, ARL15, PLPP5, IL2RB, NCOA2, STK36, NUP160, ARMC10, TRPV1, CDH26, ANO3, SLC13A3, STK10, DMGDH, CDH10, TXK, WEE2, ERCC6L2, CDYL, TIMCC, SLC3A1, TOGARAM1,
CALCRL, EGR4, SLC36A4, NRCAM, RIC1, CCDC81, TOP3B, ACSM3, BAAT, CST7, HERC1, ST7, CRX, TENM3, SAT1, LRP12, CCAR1, DHX30, SPINK9, LDHD, NRN1L, FBXW8, PFDN4, CMTM7, TPRX1,
PRSS58, PALM, SLC22A15, HEMGN, SCPEP1, RFC1, SNRNP27, CPD, PRKAG2, NUDCD1, FAM216B, PLSCR5, DCTN4, BRCA1, KLHL26, ZNRF1, SPOCK1, CLASP2, RFX3, ARL5A, CDKL5, CD209, DLX6, IFNA2, MTHFD2L,
CHURC1-FNTB, USP54, STK31, TMC1, CNOT4, SLC24A5, FADS2, JCHAIN, BTRC, APOBEC3B, CKB, ZNF410, FA2H, NEO1, MKX, ODF2L, TLK1, ZNF567, PHGDH, ZNF780A, SRGAP1, HPSE, TRGV2, AAK1, ERBB4,
DISP1, DAD1, PTPRD, CDK14, SEM1, PPP4R1, ABCA8, KCNIP4, FRYL, IL23R, LTBP4, CNDP1, ASMTL, DYTN, TEC, ZNF609, SEL1L3, NDEL1, CHRNA3, ZSCAN31, FAM81B, GULP1, RAB3GAP1, FHL2, DNAI3,
TUBGCP3, CYP4F3, ADAM18, CMKLR1, SMARCA1, PLLP, SLC25A24, GOSR2, NECTIN1, CTNNA2, PTP4A1, OLFM3, MYO1C, ZCCHC4, PLAGL1, ITGAL, RABEP2, CYP4Z1, KMT2A, HLA-DPB1, FBLN7, SSR1

Transcription factor: ZNF486 (zinc finger protein 486)
